Relations of Homo sapiens PCDHGA2 in MSigDB transcription factor motif sets, through Pathway Commons

PCDHGA2 has its expression controlled by FOXN1; ZIC1.